Organism: Gallus gallus
Source: Gene Ontology annotations
Aspect: biological process
Evidence codes: IEA electronic annotation; IEP expression pattern

Genes annotated directly (3):
- ATF4 (activating transcription factor 4): involved in, IEA
- EPHA2 (EPH receptor A2): involved in, IEA
- PROX1 (prospero homeobox 1): involved in, IEP PMID:11850194; IEA

GO term: lens fiber cell morphogenesis
The process in which the structures of a lens fiber cell are generated and organized. This process occurs while the initially relatively unspecialized cell is acquiring the specialized features of a lens fiber cell. A lens fiber cell is any of the elongated, tightly packed cells that make up the bulk of the mature lens in a camera-type eye.
Identifier: GO:0070309
Synonyms: lens fiber cell morphogenesis during differentiation; lens fibre cell morphogenesis
Parent terms: is a cell morphogenesis; part of lens morphogenesis in camera-type eye; part of lens fiber cell development
